Organism: Homo sapiens
Source: DisGeNET, all sources
Class: Disease or Syndrome

Score 0.3 or more (1):
G6PD

Score 0.1 to 0.3 (2):
UBL4A, MPDU1

Score below 0.1, mostly text-mined (72):
UGT1A1, ABO, DECR1, HP, TNF, UGT1A, SLCO1B1, UGT1A10, UGT1A8, UGT1A7, UGT1A6, UGT1A4, ACP1, CDKN2A, COX8A, CR1, CYP2D6, F2, F5, FLNA, GLA, GPI, GSR, GSTM1, GYPA,
GYPB, GYPE, HBA1, HBA2, HBG2, HK1, HLA-B, HMGCR, HMOX1, ICAM1, IL6, IL10, IRS1, ITGB2, LDLR, CYP4F3, MAFD2, MBP, MSMB, MST1, MTHFR, MTM1, NDUFAB1, NOS2, PAH,
POLA1, PLXNA2, PON1, PRB1, ST14, TKT, SLC35A2, VCAM1, FOSL1, PIEZO1, C5AR2, HPGDS, NOX4, CASZ1, CA10, FSD1, RABEP2, FSD1L, TMPRSS13, ATAD1, LMLN, OR10A4

Disease: Deficiency of glucose-6-phosphate dehydrogenase
UMLS: C2939465
